microRNA set: AF131215.9
Species: Homo sapiens
Database: miEAA, NPInter mature

microRNAs (28):
hsa-miR-10b-3p, hsa-miR-655-3p, hsa-miR-744-3p, hsa-miR-369-3p, hsa-miR-374c-5p, hsa-miR-154-3p, hsa-miR-138-2-3p, hsa-miR-127-5p, hsa-miR-1249-3p, hsa-miR-493-5p, hsa-miR-363-5p, hsa-miR-340-5p, hsa-miR-96-5p, hsa-miR-367-3p, hsa-miR-3167, hsa-miR-204-3p, hsa-miR-10a-3p, hsa-miR-218-1-3p, hsa-miR-335-3p, hsa-miR-299-3p, hsa-miR-92b-3p, hsa-miR-211-3p, hsa-miR-339-5p, hsa-miR-670-5p, hsa-miR-1298-5p,
hsa-miR-25-3p, hsa-miR-92a-1-5p, hsa-miR-216a-3p
